Disease: mitochondrial complex IV deficiency nuclear type 1
Species: Saccharomyces cerevisiae S288C
Database: Alliance of Genome Resources disease annotations
Description: A COX deficiency, benign infantile mitochondrial myopathy that has material basis in homozygous or compound heterozygous mutation in the SURF1 gene on chromosome 9q34.2.
Identifier: DOID:0070491
Synonyms: MC4DN1
Parent terms: is a autosomal recessive disease; is a COX deficiency, benign infantile mitochondrial myopathy
Evidence codes: IEA electronic annotation

Associated genes (1):
- SHY1 (cytochrome oxidase assembly protein SHY1): implicated via orthology, IEA based on SURF1 (Hsa), Surf1 (Dme)
